Organism: Danio rerio
Source: FishEnrichr library Phenotype GeneRIF Predicted zscore
Set type: genes predicted for the term from their co-expression with genes already linked to it

Genes (86):
wnt2ba, havcr1, pmaip1, cldnb, cxcl11.1, hsd17b4, tm4sf4, gadd45aa, angptl6, slc3a2a, cxcl8b.1, rdh1, igf1, tnfa, fgf19, rbp4, slc34a2a, optn, cobl, grhl1, dio1, myo5b, agt, tnfb, erbb3a,
gpr132b, ihha, spint1a, anxa4, slc26a2, atp1b1a, leg1.1, furina, csf3a, gpx4a, mttp, eepd1, tfec, irf7, hnf1ba, f10, soat2, rgs2, aldh8a1, enpp1, osbpl2b, sod1, dhrs9, mpeg1.1, tnfrsf1a,
leg1.2, slc2a2, lyn, gpr84, erbb3b, fn1b, il6, cd36, esr2b, pllp, pkp2, slc7a7, cxcl8a, shbg, apoc1, hamp, cdo1, ttpa, st3gal7, rbp7a, dio2, grna, slco1d1, tspan36, tm4sf5,
cd2ap, dlx4b, cyp3a65, slc26a3.1, ifi30a, foxo1a, trpv1, cxadr, il1b, cldn15lb, foxa2

Gene set: regulation of hydrogen peroxide metabolic process
